Organism: Homo sapiens
Source: miEAA, GO Annotations indirect mature

microRNAs (981):
hsa-let-7a-2-3p, hsa-let-7a-5p, hsa-let-7b-5p, hsa-let-7c-3p, hsa-let-7c-5p, hsa-let-7d-5p, hsa-let-7e-5p, hsa-let-7f-5p, hsa-let-7g-3p, hsa-let-7g-5p, hsa-let-7i-5p, hsa-miR-1-3p, hsa-miR-100-5p, hsa-miR-101-3p, hsa-miR-101-5p, hsa-miR-103a-3p, hsa-miR-106a-3p, hsa-miR-106a-5p, hsa-miR-106b-5p, hsa-miR-107, hsa-miR-10a-3p, hsa-miR-10b-3p, hsa-miR-10b-5p, hsa-miR-1178-5p, hsa-miR-1179,
hsa-miR-1180-3p, hsa-miR-1182, hsa-miR-1183, hsa-miR-1184, hsa-miR-1197, hsa-miR-1200, hsa-miR-1202, hsa-miR-1205, hsa-miR-122-3p, hsa-miR-122-5p, hsa-miR-1224-3p, hsa-miR-1224-5p, hsa-miR-1227-5p, hsa-miR-1228-3p, hsa-miR-1229-3p, hsa-miR-1233-5p, hsa-miR-1236-3p, hsa-miR-1237-3p, hsa-miR-124-3p, hsa-miR-1244, hsa-miR-1245b-3p, hsa-miR-1246, hsa-miR-1247-3p, hsa-miR-1248, hsa-miR-1249-5p,
hsa-miR-1252-3p, hsa-miR-1252-5p, hsa-miR-1253, hsa-miR-1256, hsa-miR-1258, hsa-miR-125a-3p, hsa-miR-125a-5p, hsa-miR-125b-5p, hsa-miR-126-3p, hsa-miR-126-5p, hsa-miR-1260a, hsa-miR-1260b, hsa-miR-1262, hsa-miR-1269a, hsa-miR-1269b, hsa-miR-1273h-5p, hsa-miR-1275, hsa-miR-1276, hsa-miR-128-3p, hsa-miR-1281, hsa-miR-1288-3p, hsa-miR-129-5p, hsa-miR-1294, hsa-miR-1295b-3p, hsa-miR-1296-3p,
hsa-miR-1297, hsa-miR-1298-5p, hsa-miR-1301-3p, hsa-miR-1303, hsa-miR-1304-3p, hsa-miR-1304-5p, hsa-miR-1306-5p, hsa-miR-1307-3p, hsa-miR-130a-5p, hsa-miR-130b-3p, hsa-miR-132-3p, hsa-miR-1321, hsa-miR-133b, hsa-miR-134-5p, hsa-miR-1343-3p, hsa-miR-1343-5p, hsa-miR-137-3p, hsa-miR-138-2-3p, hsa-miR-138-5p, hsa-miR-141-3p, hsa-miR-141-5p, hsa-miR-142-3p, hsa-miR-142-5p, hsa-miR-143-3p, hsa-miR-144-3p,
hsa-miR-145-3p, hsa-miR-145-5p, hsa-miR-1468-3p, hsa-miR-146a-3p, hsa-miR-148a-3p, hsa-miR-148b-3p, hsa-miR-149-3p, hsa-miR-149-5p, hsa-miR-150-5p, hsa-miR-151a-5p, hsa-miR-153-3p, hsa-miR-1538, hsa-miR-154-5p, hsa-miR-155-3p, hsa-miR-155-5p, hsa-miR-15a-3p, hsa-miR-15a-5p, hsa-miR-15b-5p, hsa-miR-16-1-3p, hsa-miR-16-5p, hsa-miR-17-3p, hsa-miR-17-5p, hsa-miR-181a-5p, hsa-miR-181b-5p, hsa-miR-181c-5p,
hsa-miR-181d-5p, hsa-miR-1825, hsa-miR-185-5p, hsa-miR-186-3p, hsa-miR-186-5p, hsa-miR-188-3p, hsa-miR-18a-3p, hsa-miR-18a-5p, hsa-miR-190a-3p, hsa-miR-191-3p, hsa-miR-1910-3p, hsa-miR-1911-3p, hsa-miR-1913, hsa-miR-1914-3p, hsa-miR-1915-3p, hsa-miR-1915-5p, hsa-miR-192-3p, hsa-miR-192-5p, hsa-miR-193a-3p, hsa-miR-193b-3p, hsa-miR-194-5p, hsa-miR-195-5p, hsa-miR-196a-5p, hsa-miR-196b-5p, hsa-miR-1976,
hsa-miR-198, hsa-miR-199a-5p, hsa-miR-199b-5p, hsa-miR-19a-5p, hsa-miR-19b-1-5p, hsa-miR-19b-2-5p, hsa-miR-19b-3p, hsa-miR-200a-3p, hsa-miR-200b-3p, hsa-miR-200c-3p, hsa-miR-202-3p, hsa-miR-203a-3p, hsa-miR-203b-5p, hsa-miR-204-5p, hsa-miR-205-5p, hsa-miR-2052, hsa-miR-208a-5p, hsa-miR-208b-5p, hsa-miR-20a-5p, hsa-miR-20b-5p, hsa-miR-21-5p, hsa-miR-212-3p, hsa-miR-212-5p, hsa-miR-214-3p, hsa-miR-215-5p,
hsa-miR-216a-5p, hsa-miR-217-5p, hsa-miR-218-5p, hsa-miR-219a-1-3p, hsa-miR-219a-2-3p, hsa-miR-219a-5p, hsa-miR-219b-3p, hsa-miR-22-3p, hsa-miR-221-3p, hsa-miR-222-3p, hsa-miR-222-5p, hsa-miR-224-3p, hsa-miR-2355-3p, hsa-miR-2392, hsa-miR-23a-3p, hsa-miR-23b-3p, hsa-miR-23c, hsa-miR-24-3p, hsa-miR-2467-3p, hsa-miR-2467-5p, hsa-miR-25-3p, hsa-miR-2682-5p, hsa-miR-26a-5p, hsa-miR-26b-5p, hsa-miR-27a-3p,
hsa-miR-27a-5p, hsa-miR-27b-3p, hsa-miR-2909, hsa-miR-296-3p, hsa-miR-298, hsa-miR-299-5p, hsa-miR-29a-3p, hsa-miR-29b-2-5p, hsa-miR-29b-3p, hsa-miR-29c-3p, hsa-miR-301a-5p, hsa-miR-301b-5p, hsa-miR-302a-3p, hsa-miR-302a-5p, hsa-miR-302b-3p, hsa-miR-302b-5p, hsa-miR-302c-3p, hsa-miR-302d-3p, hsa-miR-302d-5p, hsa-miR-302e, hsa-miR-3064-3p, hsa-miR-3065-3p, hsa-miR-3065-5p, hsa-miR-3074-5p, hsa-miR-30a-3p,
hsa-miR-30a-5p, hsa-miR-30b-3p, hsa-miR-30b-5p, hsa-miR-30c-1-3p, hsa-miR-30c-2-3p, hsa-miR-30c-5p, hsa-miR-30d-3p, hsa-miR-30d-5p, hsa-miR-30e-3p, hsa-miR-30e-5p, hsa-miR-31-3p, hsa-miR-31-5p, hsa-miR-3118, hsa-miR-3122, hsa-miR-3123, hsa-miR-3124-3p, hsa-miR-3125, hsa-miR-3126-5p, hsa-miR-3127-3p, hsa-miR-3133, hsa-miR-3135a, hsa-miR-3135b, hsa-miR-3136-5p, hsa-miR-3143, hsa-miR-3144-3p,
hsa-miR-3145-3p, hsa-miR-3147, hsa-miR-3148, hsa-miR-3150a-3p, hsa-miR-3150b-3p, hsa-miR-3152-3p, hsa-miR-3153, hsa-miR-3154, hsa-miR-3156-3p, hsa-miR-3157-5p, hsa-miR-3158-3p, hsa-miR-3158-5p, hsa-miR-3160-3p, hsa-miR-3162-5p, hsa-miR-3163, hsa-miR-3174, hsa-miR-3175, hsa-miR-3177-5p, hsa-miR-3179, hsa-miR-3180-5p, hsa-miR-3184-3p, hsa-miR-3184-5p, hsa-miR-3185, hsa-miR-3188, hsa-miR-3189-5p,
hsa-miR-3191-5p, hsa-miR-3198, hsa-miR-3199, hsa-miR-32-5p, hsa-miR-320a-3p, hsa-miR-320c, hsa-miR-320e, hsa-miR-323b-5p, hsa-miR-324-3p, hsa-miR-326, hsa-miR-328-3p, hsa-miR-329-3p, hsa-miR-330-5p, hsa-miR-331-3p, hsa-miR-335-3p, hsa-miR-335-5p, hsa-miR-338-3p, hsa-miR-33a-3p, hsa-miR-33a-5p, hsa-miR-33b-3p, hsa-miR-33b-5p, hsa-miR-340-3p, hsa-miR-340-5p, hsa-miR-342-3p, hsa-miR-342-5p,
hsa-miR-346, hsa-miR-34a-3p, hsa-miR-34a-5p, hsa-miR-34b-5p, hsa-miR-34c-5p, hsa-miR-3529-3p, hsa-miR-3605-5p, hsa-miR-3606-3p, hsa-miR-3609, hsa-miR-3613-3p, hsa-miR-3613-5p, hsa-miR-3614-5p, hsa-miR-3616-3p, hsa-miR-362-3p, hsa-miR-3622a-5p, hsa-miR-363-3p, hsa-miR-3646, hsa-miR-3652, hsa-miR-3659, hsa-miR-365a-5p, hsa-miR-365b-5p, hsa-miR-3662, hsa-miR-3665, hsa-miR-3667-3p, hsa-miR-3667-5p,
hsa-miR-367-3p, hsa-miR-3677-5p, hsa-miR-3678-3p, hsa-miR-3679-3p, hsa-miR-3680-3p, hsa-miR-3688-3p, hsa-miR-3689a-3p, hsa-miR-3689b-3p, hsa-miR-3689c, hsa-miR-370-3p, hsa-miR-3714, hsa-miR-372-3p, hsa-miR-373-3p, hsa-miR-374c-3p, hsa-miR-375-3p, hsa-miR-376a-5p, hsa-miR-378a-3p, hsa-miR-378a-5p, hsa-miR-378b, hsa-miR-378c, hsa-miR-378d, hsa-miR-378e, hsa-miR-378f, hsa-miR-378g, hsa-miR-378h,
hsa-miR-378i, hsa-miR-379-3p, hsa-miR-383-3p, hsa-miR-3908, hsa-miR-3909, hsa-miR-3910, hsa-miR-3913-5p, hsa-miR-3915, hsa-miR-3916, hsa-miR-3918, hsa-miR-3919, hsa-miR-3921, hsa-miR-3925-3p, hsa-miR-3925-5p, hsa-miR-3928-3p, hsa-miR-3929, hsa-miR-3937, hsa-miR-3941, hsa-miR-3942-5p, hsa-miR-3972, hsa-miR-3973, hsa-miR-3975, hsa-miR-3978, hsa-miR-410-5p, hsa-miR-411-3p,
hsa-miR-421, hsa-miR-422a, hsa-miR-423-3p, hsa-miR-423-5p, hsa-miR-424-5p, hsa-miR-425-5p, hsa-miR-4251, hsa-miR-4252, hsa-miR-4253, hsa-miR-4257, hsa-miR-4260, hsa-miR-4261, hsa-miR-4262, hsa-miR-4263, hsa-miR-4270, hsa-miR-4275, hsa-miR-4282, hsa-miR-4284, hsa-miR-4287, hsa-miR-4289, hsa-miR-429, hsa-miR-4297, hsa-miR-4300, hsa-miR-4301, hsa-miR-4304,
hsa-miR-4309, hsa-miR-4310, hsa-miR-4311, hsa-miR-4316, hsa-miR-4318, hsa-miR-4322, hsa-miR-4324, hsa-miR-4325, hsa-miR-4418, hsa-miR-4423-3p, hsa-miR-4424, hsa-miR-4430, hsa-miR-4433b-3p, hsa-miR-4436a, hsa-miR-4436b-3p, hsa-miR-4437, hsa-miR-4439, hsa-miR-4441, hsa-miR-4444, hsa-miR-4445-5p, hsa-miR-4446-5p, hsa-miR-4447, hsa-miR-4450, hsa-miR-4458, hsa-miR-4460,
hsa-miR-4466, hsa-miR-4467, hsa-miR-4469, hsa-miR-4472, hsa-miR-4474-5p, hsa-miR-4476, hsa-miR-4478, hsa-miR-4481, hsa-miR-4482-3p, hsa-miR-4485-5p, hsa-miR-4487, hsa-miR-449a, hsa-miR-449b-5p, hsa-miR-449c-3p, hsa-miR-449c-5p, hsa-miR-4500, hsa-miR-4509, hsa-miR-450a-1-3p, hsa-miR-450b-3p, hsa-miR-450b-5p, hsa-miR-4510, hsa-miR-4511, hsa-miR-4513, hsa-miR-4515, hsa-miR-451b,
hsa-miR-452-3p, hsa-miR-4520-5p, hsa-miR-4524b-3p, hsa-miR-4525, hsa-miR-4527, hsa-miR-4529-5p, hsa-miR-4533, hsa-miR-4536-5p, hsa-miR-4632-5p, hsa-miR-4634, hsa-miR-4638-5p, hsa-miR-4645-5p, hsa-miR-4649-3p, hsa-miR-4650-5p, hsa-miR-4651, hsa-miR-4653-5p, hsa-miR-4654, hsa-miR-466, hsa-miR-4660, hsa-miR-4664-5p, hsa-miR-4665-5p, hsa-miR-4667-5p, hsa-miR-4668-3p, hsa-miR-4668-5p, hsa-miR-4669,
hsa-miR-4671-5p, hsa-miR-4672, hsa-miR-4673, hsa-miR-4674, hsa-miR-4679, hsa-miR-4681, hsa-miR-4682, hsa-miR-4685-3p, hsa-miR-4685-5p, hsa-miR-4687-5p, hsa-miR-4689, hsa-miR-4691-3p, hsa-miR-4691-5p, hsa-miR-4693-5p, hsa-miR-4698, hsa-miR-4699-3p, hsa-miR-4699-5p, hsa-miR-4700-5p, hsa-miR-4701-3p, hsa-miR-4703-5p, hsa-miR-4706, hsa-miR-4707-3p, hsa-miR-4707-5p, hsa-miR-4708-5p, hsa-miR-4709-3p,
hsa-miR-4710, hsa-miR-4712-5p, hsa-miR-4716-3p, hsa-miR-4720-3p, hsa-miR-4722-3p, hsa-miR-4722-5p, hsa-miR-4723-5p, hsa-miR-4724-5p, hsa-miR-4726-3p, hsa-miR-4727-3p, hsa-miR-4728-5p, hsa-miR-4731-5p, hsa-miR-4733-3p, hsa-miR-4738-3p, hsa-miR-4738-5p, hsa-miR-4739, hsa-miR-4740-5p, hsa-miR-4742-3p, hsa-miR-4742-5p, hsa-miR-4744, hsa-miR-4745-3p, hsa-miR-4745-5p, hsa-miR-4746-3p, hsa-miR-4747-5p, hsa-miR-4749-5p,
hsa-miR-4751, hsa-miR-4753-5p, hsa-miR-4755-3p, hsa-miR-4756-3p, hsa-miR-4756-5p, hsa-miR-4757-5p, hsa-miR-4758-3p, hsa-miR-4760-5p, hsa-miR-4766-3p, hsa-miR-4766-5p, hsa-miR-4769-5p, hsa-miR-4770, hsa-miR-4772-3p, hsa-miR-4775, hsa-miR-4776-3p, hsa-miR-4778-3p, hsa-miR-4778-5p, hsa-miR-4779, hsa-miR-4780, hsa-miR-4781-5p, hsa-miR-4782-3p, hsa-miR-4783-3p, hsa-miR-4784, hsa-miR-4793-3p, hsa-miR-4793-5p,
hsa-miR-4795-5p, hsa-miR-4796-3p, hsa-miR-4798-5p, hsa-miR-4802-3p, hsa-miR-4804-3p, hsa-miR-484, hsa-miR-485-5p, hsa-miR-486-3p, hsa-miR-490-3p, hsa-miR-490-5p, hsa-miR-491-5p, hsa-miR-493-3p, hsa-miR-493-5p, hsa-miR-494-3p, hsa-miR-494-5p, hsa-miR-495-3p, hsa-miR-497-5p, hsa-miR-498-5p, hsa-miR-5000-3p, hsa-miR-5003-3p, hsa-miR-5004-5p, hsa-miR-5006-5p, hsa-miR-5008-3p, hsa-miR-5008-5p, hsa-miR-500a-3p,
hsa-miR-5010-5p, hsa-miR-5011-5p, hsa-miR-502-5p, hsa-miR-504-3p, hsa-miR-5047, hsa-miR-505-3p, hsa-miR-506-3p, hsa-miR-506-5p, hsa-miR-507, hsa-miR-508-3p, hsa-miR-508-5p, hsa-miR-5089-5p, hsa-miR-509-3-5p, hsa-miR-509-3p, hsa-miR-509-5p, hsa-miR-5090, hsa-miR-510-3p, hsa-miR-511-3p, hsa-miR-512-3p, hsa-miR-512-5p, hsa-miR-513a-3p, hsa-miR-513c-3p, hsa-miR-515-5p, hsa-miR-5186, hsa-miR-5189-3p,
hsa-miR-518c-5p, hsa-miR-5191, hsa-miR-5192, hsa-miR-5193, hsa-miR-5194, hsa-miR-5195-3p, hsa-miR-5196-3p, hsa-miR-5196-5p, hsa-miR-5197-3p, hsa-miR-519a-3p, hsa-miR-519b-3p, hsa-miR-519c-3p, hsa-miR-519d-3p, hsa-miR-519e-5p, hsa-miR-520a-3p, hsa-miR-520b-3p, hsa-miR-520c-3p, hsa-miR-520d-3p, hsa-miR-520d-5p, hsa-miR-520e-3p, hsa-miR-520g-3p, hsa-miR-520h, hsa-miR-522-3p, hsa-miR-524-5p, hsa-miR-526b-3p,
hsa-miR-532-3p, hsa-miR-541-5p, hsa-miR-542-3p, hsa-miR-543, hsa-miR-544b, hsa-miR-548a-3p, hsa-miR-548a-5p, hsa-miR-548ab, hsa-miR-548ac, hsa-miR-548ad-5p, hsa-miR-548ae-3p, hsa-miR-548ae-5p, hsa-miR-548ah-3p, hsa-miR-548ah-5p, hsa-miR-548aj-3p, hsa-miR-548aj-5p, hsa-miR-548ak, hsa-miR-548am-3p, hsa-miR-548am-5p, hsa-miR-548ap-5p, hsa-miR-548aq-3p, hsa-miR-548aq-5p, hsa-miR-548ar-3p, hsa-miR-548ar-5p, hsa-miR-548as-3p,
hsa-miR-548as-5p, hsa-miR-548at-5p, hsa-miR-548au-3p, hsa-miR-548au-5p, hsa-miR-548av-3p, hsa-miR-548aw, hsa-miR-548ay-5p, hsa-miR-548az-3p, hsa-miR-548b-5p, hsa-miR-548bb-3p, hsa-miR-548bb-5p, hsa-miR-548c-3p, hsa-miR-548c-5p, hsa-miR-548d-3p, hsa-miR-548d-5p, hsa-miR-548e-3p, hsa-miR-548e-5p, hsa-miR-548f-3p, hsa-miR-548f-5p, hsa-miR-548g-5p, hsa-miR-548h-3p, hsa-miR-548h-5p, hsa-miR-548i, hsa-miR-548j-3p, hsa-miR-548j-5p,
hsa-miR-548o-3p, hsa-miR-548o-5p, hsa-miR-548u, hsa-miR-548w, hsa-miR-548x-3p, hsa-miR-548x-5p, hsa-miR-548y, hsa-miR-548z, hsa-miR-551b-5p, hsa-miR-552-5p, hsa-miR-556-3p, hsa-miR-557, hsa-miR-558, hsa-miR-5580-3p, hsa-miR-5581-5p, hsa-miR-5582-5p, hsa-miR-5584-5p, hsa-miR-5587-3p, hsa-miR-5589-5p, hsa-miR-559, hsa-miR-5591-5p, hsa-miR-561-3p, hsa-miR-564, hsa-miR-5680, hsa-miR-5681b,
hsa-miR-5698, hsa-miR-5699-5p, hsa-miR-571, hsa-miR-577, hsa-miR-579-3p, hsa-miR-583, hsa-miR-586, hsa-miR-590-5p, hsa-miR-591, hsa-miR-593-5p, hsa-miR-595, hsa-miR-597-3p, hsa-miR-600, hsa-miR-603, hsa-miR-604, hsa-miR-606, hsa-miR-607, hsa-miR-6072, hsa-miR-6077, hsa-miR-6079, hsa-miR-608, hsa-miR-6083, hsa-miR-6085, hsa-miR-6088, hsa-miR-6089,
hsa-miR-6090, hsa-miR-610, hsa-miR-6127, hsa-miR-6129, hsa-miR-6130, hsa-miR-6132, hsa-miR-6133, hsa-miR-6134, hsa-miR-615-3p, hsa-miR-619-5p, hsa-miR-623, hsa-miR-625-5p, hsa-miR-626, hsa-miR-627-3p, hsa-miR-629-3p, hsa-miR-633, hsa-miR-636, hsa-miR-642a-3p, hsa-miR-642b-3p, hsa-miR-644a, hsa-miR-645, hsa-miR-646, hsa-miR-647, hsa-miR-648, hsa-miR-649,
hsa-miR-6502-3p, hsa-miR-6503-5p, hsa-miR-6504-3p, hsa-miR-6506-5p, hsa-miR-651-3p, hsa-miR-6511a-3p, hsa-miR-6511a-5p, hsa-miR-6511b-3p, hsa-miR-6511b-5p, hsa-miR-6512-3p, hsa-miR-6513-5p, hsa-miR-6515-3p, hsa-miR-6516-3p, hsa-miR-6516-5p, hsa-miR-652-3p, hsa-miR-656-3p, hsa-miR-657, hsa-miR-660-3p, hsa-miR-661, hsa-miR-664a-3p, hsa-miR-664b-3p, hsa-miR-670-3p, hsa-miR-671-5p, hsa-miR-6718-5p, hsa-miR-6720-5p,
hsa-miR-6721-5p, hsa-miR-6726-5p, hsa-miR-6727-3p, hsa-miR-6728-5p, hsa-miR-6729-3p, hsa-miR-6730-3p, hsa-miR-6730-5p, hsa-miR-6731-5p, hsa-miR-6733-5p, hsa-miR-6734-3p, hsa-miR-6734-5p, hsa-miR-6735-5p, hsa-miR-6736-5p, hsa-miR-6737-3p, hsa-miR-6737-5p, hsa-miR-6738-5p, hsa-miR-6739-3p, hsa-miR-6739-5p, hsa-miR-6741-3p, hsa-miR-6741-5p, hsa-miR-6742-3p, hsa-miR-6742-5p, hsa-miR-6744-3p, hsa-miR-6747-3p, hsa-miR-6747-5p,
hsa-miR-6748-5p, hsa-miR-6749-3p, hsa-miR-675-5p, hsa-miR-6752-5p, hsa-miR-6753-5p, hsa-miR-6754-5p, hsa-miR-6756-3p, hsa-miR-6756-5p, hsa-miR-6757-5p, hsa-miR-6758-3p, hsa-miR-6759-5p, hsa-miR-676-3p, hsa-miR-676-5p, hsa-miR-6760-5p, hsa-miR-6762-3p, hsa-miR-6763-3p, hsa-miR-6763-5p, hsa-miR-6764-3p, hsa-miR-6764-5p, hsa-miR-6766-3p, hsa-miR-6766-5p, hsa-miR-6768-3p, hsa-miR-6768-5p, hsa-miR-6770-5p, hsa-miR-6771-3p,
hsa-miR-6775-5p, hsa-miR-6776-5p, hsa-miR-6778-3p, hsa-miR-6778-5p, hsa-miR-6779-5p, hsa-miR-6780a-5p, hsa-miR-6780b-3p, hsa-miR-6783-3p, hsa-miR-6783-5p, hsa-miR-6784-3p, hsa-miR-6785-5p, hsa-miR-6786-3p, hsa-miR-6788-5p, hsa-miR-6790-3p, hsa-miR-6791-3p, hsa-miR-6792-3p, hsa-miR-6793-5p, hsa-miR-6794-5p, hsa-miR-6797-5p, hsa-miR-6798-5p, hsa-miR-6799-5p, hsa-miR-6801-5p, hsa-miR-6805-5p, hsa-miR-6807-5p, hsa-miR-6808-5p,
hsa-miR-6809-5p, hsa-miR-6811-5p, hsa-miR-6812-5p, hsa-miR-6813-5p, hsa-miR-6817-3p, hsa-miR-6819-5p, hsa-miR-6821-3p, hsa-miR-6821-5p, hsa-miR-6824-3p, hsa-miR-6825-5p, hsa-miR-6826-5p, hsa-miR-6827-5p, hsa-miR-6828-5p, hsa-miR-6829-3p, hsa-miR-6830-3p, hsa-miR-6832-3p, hsa-miR-6834-5p, hsa-miR-6835-3p, hsa-miR-6836-5p, hsa-miR-6837-5p, hsa-miR-6838-5p, hsa-miR-6840-3p, hsa-miR-6841-3p, hsa-miR-6842-5p, hsa-miR-6847-5p,
hsa-miR-6849-3p, hsa-miR-6852-3p, hsa-miR-6852-5p, hsa-miR-6853-5p, hsa-miR-6855-3p, hsa-miR-6857-3p, hsa-miR-6857-5p, hsa-miR-6858-5p, hsa-miR-6859-5p, hsa-miR-6862-3p, hsa-miR-6865-3p, hsa-miR-6867-3p, hsa-miR-6868-3p, hsa-miR-6869-5p, hsa-miR-6870-3p, hsa-miR-6870-5p, hsa-miR-6873-3p, hsa-miR-6873-5p, hsa-miR-6875-5p, hsa-miR-6876-3p, hsa-miR-6876-5p, hsa-miR-6878-3p, hsa-miR-6878-5p, hsa-miR-6879-5p, hsa-miR-6881-3p,
hsa-miR-6882-3p, hsa-miR-6883-5p, hsa-miR-6884-5p, hsa-miR-6886-5p, hsa-miR-6889-3p, hsa-miR-6890-3p, hsa-miR-6891-3p, hsa-miR-6893-3p, hsa-miR-6893-5p, hsa-miR-6894-5p, hsa-miR-7-1-3p, hsa-miR-7-2-3p, hsa-miR-7-5p, hsa-miR-708-5p, hsa-miR-7106-5p, hsa-miR-7110-3p, hsa-miR-7110-5p, hsa-miR-7111-5p, hsa-miR-7113-3p, hsa-miR-7113-5p, hsa-miR-7154-3p, hsa-miR-7154-5p, hsa-miR-7156-3p, hsa-miR-7157-3p, hsa-miR-7157-5p,
hsa-miR-7159-3p, hsa-miR-7159-5p, hsa-miR-7160-3p, hsa-miR-7161-5p, hsa-miR-7162-3p, hsa-miR-744-3p, hsa-miR-744-5p, hsa-miR-760, hsa-miR-765, hsa-miR-766-3p, hsa-miR-766-5p, hsa-miR-767-5p, hsa-miR-769-3p, hsa-miR-770-5p, hsa-miR-7703, hsa-miR-7843-5p, hsa-miR-7854-3p, hsa-miR-7855-5p, hsa-miR-7977, hsa-miR-8052, hsa-miR-8055, hsa-miR-8060, hsa-miR-8061, hsa-miR-8063, hsa-miR-8069,
hsa-miR-8070, hsa-miR-8084, hsa-miR-8085, hsa-miR-8086, hsa-miR-8089, hsa-miR-8485, hsa-miR-873-5p, hsa-miR-874-5p, hsa-miR-877-3p, hsa-miR-877-5p, hsa-miR-885-3p, hsa-miR-887-5p, hsa-miR-889-3p, hsa-miR-891b, hsa-miR-892a, hsa-miR-892c-5p, hsa-miR-9-5p, hsa-miR-920, hsa-miR-92a-1-5p, hsa-miR-92a-2-5p, hsa-miR-92a-3p, hsa-miR-92b-3p, hsa-miR-93-5p, hsa-miR-935, hsa-miR-939-3p,
hsa-miR-939-5p, hsa-miR-940, hsa-miR-96-3p, hsa-miR-98-5p, hsa-miR-99a-5p, hsa-miR-99b-5p

microRNA set: heterochromatin formation (GO:0031507)
